abnormal vas deferens morphology
Mus musculus, Mouse Genome Informatics, Mammalian Phenotype annotations of single-gene genotypes

any structural anomaly of the secretory duct of the testicle that carries spermatozoa, running from the epididymis, of which it is the continuation, to the prostatic urethra where it terminates to form ejaculatory duct

Identifier: MP:0002769
Synonyms: abnormal ductus deferens morphology
Parent terms: is a abnormal internal male genitalia morphology
Child terms with annotated genes: absent vas deferens (5); vas deferens hypoplasia (2); abnormal ampullary gland morphology (1)

Genes whose perturbation gives this phenotype (16):
- Hoxa11 (homeobox A11): Hoxa11<tm1Ssp>/Hoxa11<tm1Ssp> PMID:7789268; Hoxa11<tm1Ssp>/Hoxa11<tm1Ssp> PMID:11688568
- Ret (ret proto-oncogene): Ret<tm8(RET)Jmi>/Ret<tm8(RET)Jmi> PMID:16452504
- Atf4 (activating transcription factor 4): Atf4<tm1Aki>/Atf4<tm1Aki> PMID:14561648
- Ash1l (ASH1 like histone lysine methyltransferase): Ash1l<Gt(AL0395)Wtsi>/Ash1l<Gt(AL0395)Wtsi> PMID:26333994
- Cyp11a1 (cytochrome P450, family 11, subfamily a, polypeptide 1): Cyp11a1<tm1Bcc>/Cyp11a1<tm1Bcc> PMID:12145347
- Porcn (porcupine O-acyltransferase): Porcn<Gt(CSD256)Byg>/Y PMID:22412863
- Lhfpl2 (lipoma HMGIC fusion partner-like 2): Lhfpl2<vgim>/Lhfpl2<vgim> PMID:26964900
- Hoxa10 (homeobox A10): Hoxa10<tm1Rilm>/Hoxa10<tm1Rilm> PMID:9915571
- Brd4 (bromodomain containing 4): Brd4<Gt(pGT1.8TM)ST132Nimr>/Brd4<+> PMID:11997514
- Cftr (CF transmembrane conductance regulator): Cftr<tm1Hgu>/Cftr<tm1Hgu> PMID:1382232
- Nhlh2 (nescient helix loop helix 2): Nhlh2<tm1Irk>/Nhlh2<tm1Irk> PMID:9090387
- Insl3 (insulin-like 3): Insl3<tm1Par>/Insl3<tm1Par> PMID:10391220
- P2rx1 (purinergic receptor P2X, ligand-gated ion channel, 1): P2rx1<tm1Chn>/P2rx1<tm1Chn> PMID:10638758
- Dact1 (dishevelled-binding antagonist of beta-catenin 1): Dact1<tm1Yegc>/Dact1<tm1Yegc> PMID:20145239
- Hoxa (homeobox A cluster): Hoxa<tm1.1Ssp>/Hoxa<tm1.1Ssp> PMID:23760953
- Hoxd (homeobox D cluster): Hoxd<tm1.1Ssp>/Hoxd<tm1.1Ssp> PMID:23760953

Further genes annotated to more specific terms (7):
Wnt9b Lhcgr Ar Hoxa13 Pax2 Emx2 Lamc1
